Organism: Homo sapiens
Source: miEAA, GO Annotations mature

microRNAs (3):
- hsa-miR-185-5p
- hsa-miR-223-3p
- hsa-miR-96-5p

microRNA set: negative regulation of high-density lipoprotein particle clearance (GO:0010987)
